# Eosinophil, Bronchus

Organism: Mus musculus
Source: CellMarker 2.0
Tissue: Bronchus
Condition: normal

Marker genes (3):
- Cd48 (CD48 antigen): experiment (PMID 34970274)
- Ca4 (carbonic anhydrase 4): experiment (PMID 34970274)
- Tgfbi (transforming growth factor, beta induced): experiment (PMID 34970274)

Cell Ontology: CL:0000771
Papers: Transcriptional Profiling of Mouse Eosinophils Identifies Distinct Gene Signatures Following Cellular Activation. Frontiers in immunology 2022 (PMID 34970274)
